MP_INCREASED_RESPONSE_TO_BRAIN_INJURY
Mus musculus, MSigDB 2026.2.Mm, Mammalian Phenotype Ontology

more severe response, such as increased incidence and/or size of necrotic tissue, to acquired brain injury, including trauma caused by physical means (e.g. shocks, concussions, or incisions), lack of adequate blood flow, exposure to toxins or cold-induced stress, pressure from a tumor, etc.

Exact source: MP:0014523

Members (37):
Akt1s1 Hspa12a Slc8a3 Cd1d1 Plp2 Adprs Camk2a F2rl1 Gsn Entpd1 Malat1 Il10 Tmbim6 Stip1 Cntf Nfe2l2 Rabep2 Fam76b Plppr5 Ptger2 Hspa1b Uqcrc1 Faim2 Itprip Pspn
Cnr1 Mrpl3 Cav1 Cacna1a Kcnk2 Gpx1 Ung Hyou1 Cst3 Ndrg4 Neil3 Notch3
